Organism: Homo sapiens
Source: Harmonizome dataset COSMIC Cell Line Gene CNV Profiles
Set type: cell line
Association: gene-cell line associations by copy number variation of gene across cell lines
Measurement: copy number variation by microarray

Low copy number (3):
TPI1P3 FRK CNKSR2

Gene list: LS-180
Human, Caucasian, colon, adenocarcinoma, colorectal, cell line. Morphology: epithelial; Species: human, Caucasian female 58 year old; Tissue: colon; Tumor: adenocarcinoma, colorectal. (BRENDA Tissue and Enzyme Source Ontology, BTO_0001609)
